prostaglandin transport
Gallus gallus, Gene Ontology annotations

The directed movement of prostaglandins into, out of or within a cell, or between cells, by means of some agent such as a transporter or pore.

Identifier: GO:0015732
Parent terms: is a fatty acid transport; is a icosanoid transport
Child terms with annotated genes: prostaglandin secretion (1)
Aspect: biological process
Evidence codes: IBA biological aspect of ancestor; IEA electronic annotation

Genes annotated directly (5):
- SLC22A7 (solute carrier family 22 member 7): involved in, IEA
- SLCO2B1 (solute carrier organic anion transporter family member 2B1): involved in, IEA
- SLCO3A1 (solute carrier organic anion transporter family member 3A1): involved in, IBA; IEA
- SLCO4A1 (solute carrier organic anion transporter family member 4A1): involved in, IEA
- SLCO2A1 (solute carrier organic anion transporter family member 2A1): involved in, IBA

Further genes annotated to more specific terms (1):
NOS2
